Set: Alpha6 beta4 integrin-ligand interactions
Species: Homo sapiens
Database: Harmonizome dataset PID Pathways
Link: http://public.ndexbio.org/#/network/01416eb3-6188-11e5-8ac5-06603eb7f303
Set type: pathway
Association: protein-pathway associations from curated pathways
Measurement: association by literature curation

Genes (11):
- LAMA5 (laminin subunit alpha 5)
- LAMC1 (laminin subunit gamma 1)
- LAMA3 (laminin subunit alpha 3)
- LAMC2 (laminin subunit gamma 2)
- LAMB1 (laminin subunit beta 1)
- ITGB4 (integrin subunit beta 4)
- LAMA1 (laminin subunit alpha 1)
- LAMA2 (laminin subunit alpha 2)
- LAMB3 (laminin subunit beta 3)
- ITGA6 (integrin subunit alpha 6)
- LAMB2 (laminin subunit beta 2)
